Organism: Homo sapiens
Source: Enrichr library Reactome Pathways 2024
Set type: genes taking part in a curated pathway
Resource: https://reactome.org/download-data

Genes (9):
- SLC9A9 (solute carrier family 9 member A9)
- SLC9A4 (solute carrier family 9 member A4)
- SLC9A3 (solute carrier family 9 member A3)
- SLC9A8 (solute carrier family 9 member A8)
- SLC9A7 (solute carrier family 9 member A7)
- SLC9A5 (solute carrier family 9 member A5)
- SLC9A2 (solute carrier family 9 member A2)
- SLC9A1 (solute carrier family 9 member A1)
- SLC9A6 (solute carrier family 9 member A6)

Set: Sodium Proton Exchangers
